Neuroglial cells, Intestine
Homo sapiens, singleCellBase

Subtypes: Lymphoid associated glial; Intraganglionic glial; Submucosal glia; Differentiating submucosal glial; Glial progenitors
Papers: Spatiotemporal analysis of Human intestinal development at single-cell resolution
Tissue: Intestine

Markers, PMID 33406409 (9):
FGL2 GFRA3 HAND2 PHOX2B PLP1 RXRG S100B SOX10 TUBB2B

Markers, PMID 33406409 (9):
- SOX10 (SRY-box transcription factor 10)
- TUBB2B (tubulin beta 2B class IIb)
- HAND2 (heart and neural crest derivatives expressed 2)
- PHOX2B (paired like homeobox 2B)
- S100B (S100 calcium binding protein B)
- PLP1 (proteolipid protein 1)
- SPRY1 (sprouty RTK signaling antagonist 1)
- ENTPD2 (ectonucleoside triphosphate diphosphohydrolase 2)
- SOX6 (SRY-box transcription factor 6)

Markers, PMID 33406409 (9):
- CEBPD (CCAAT enhancer binding protein delta)
- HAND2 (heart and neural crest derivatives expressed 2)
- PHOX2B (paired like homeobox 2B)
- PLP1 (proteolipid protein 1)
- S100B (S100 calcium binding protein B)
- SOCS3 (suppressor of cytokine signaling 3)
- SOX10 (SRY-box transcription factor 10)
- TUBB2B (tubulin beta 2B class IIb)
- ZFP36 (ZFP36 zinc finger CCCH-type)

Markers, PMID 33406409 (9):
- SOX10 (SRY-box transcription factor 10)
- S100B (S100 calcium binding protein B)
- LAMP5 (lysosome associated membrane protein 5)
- TUBB2B (tubulin beta 2B class IIb)
- BCAN (brevican)
- PHOX2B (paired like homeobox 2B)
- APOE (apolipoprotein E)
- HAND2 (heart and neural crest derivatives expressed 2)
- PLP1 (proteolipid protein 1)

Markers, PMID 33406409 (8):
S100B PLP1 SOX10 HAND2 HMGA2 CCN2 TUBB2B PHOX2B
